# negative regulation of cell division

Organism: Homo sapiens
Source: Gene Ontology annotations
Aspect: biological process
Evidence codes: IDA direct assay; IEA electronic annotation; IMP mutant phenotype

Any process that stops, prevents, or reduces the frequency, rate or extent of cell division.

Genes annotated directly (6):
- BLM (BLM RecQ like helicase): involved in, IMP PMID:11781842
- GPR15LG (G protein-coupled receptor 15 ligand): involved in, IDA PMID:25351403; IDA PMID:25585381
- MYC (MYC proto-oncogene, bHLH transcription factor): involved in, IDA (occurs in skin fibroblast) PMID:10962037
- PTCH1 (patched 1): involved in, IEA
- SUSD2 (sushi domain containing 2): involved in, IDA PMID:25351403
- TXNIP (thioredoxin interacting protein): involved in, IDA PMID:18541147

Further genes annotated to more specific terms (7):
AURKB, CHMP4C, E2F7, E2F8, MIR145, VPS4A, ZFYVE19

Identifier: GO:0051782
Synonyms: down regulation of cell division; down-regulation of cell division; downregulation of cell division
Parent terms: is a negative regulation of cellular process; is a regulation of cell division
Regulates: negatively regulates cell division
Child terms with annotated genes: negative regulation of cytokinesis (6); negative regulation of somatic stem cell division (1)
